Phenotype: decreased histone H3-K9 dimethylation at rDNA during G0
Species: Schizosaccharomyces pombe
Database: PomBase single-locus phenotype annotations
Description: A cellular process phenotype in which the dimethylation of lysine at position 9 of histone H3 occurs to a lower extent than normal at ribosomal DNA during G0 phase.
Identifier: FYPO:0007642
Synonyms: decreased histone H3 K9 dimethylation at rDNA during G0; decreased histone H3-K9 dimethylation at rDNA during cell quiescence; decreased histone H3-K9 dimethylation at rDNA during quiescence; decreased histone H3-K9 dimethylation at ribosomal DNA during G0; decreased histone H3K9 dimethylation at rDNA during G0; decreased histone H3K9me2 dimethylation at rDNA during G0
Parent terms: is a decreased histone H3-K9 methylation during G0

Genes whose perturbation gives this phenotype (3):
- med31 (mediator complex subunit Med31): med31-ins (amino_acid_insertion, Not assayed or wild type, Chromatin immunoprecipitation experiment) PMID:27738016
- tbp1 (TATA-binding protein): tbp1-D156Y (amino_acid_mutation, Not assayed or wild type, Chromatin immunoprecipitation experiment) PMID:27738016
- clr4 (histone lysine H3-K9 methyltransferase (Suv39) Clr4): clr4delta (deletion, Chromatin immunoprecipitation experiment) PMID:27738016
